Gene list: nos1
Species: Homo sapiens
Database: Harmonizome dataset GeneRIF Biological Term Annotations
Description: nitric oxide synthase 1 (neuronal). The protein encoded by this gene belongs to the family of nitric oxide synthases, which synthesize nitric oxide from L-arginine. Nitric oxide is a reactive free radical, which acts as a biologic mediator in several processes, including neurotransmission, and antimicrobial and antitumoral activities. In the brain and peripheral nervous system, nitric oxide displays many properties of a neurotransmitter, and has been implicated in neurotoxicity associated with stroke and neurodegenerative diseases, neural regulation of smooth muscle, including peristalsis, and penile erection. This protein is ubiquitously expressed, with high level of expression in skeletal muscle. Multiple transcript variants that differ in the 5' UTR have been described for this gene but the full-length nature of these transcripts is not known. Additionally, alternatively spliced transcript variants encoding different isoforms (some testis-specific) have been found for this gene.[provided by RefSeq, Feb 2011] (NCBI Entrez Gene Database, 4842)
Set type: biological term
Association: gene-biological term associations from literature-supported statements describing functions of genes
Measurement: association by literature curation

Genes (7):
- NOS1 (nitric oxide synthase 1)
- NOS1AP (nitric oxide synthase 1 adaptor protein)
- NOS3 (nitric oxide synthase 3)
- CXCL14 (C-X-C motif chemokine ligand 14)
- GCH1 (GTP cyclohydrolase 1)
- FMR1 (fragile X messenger ribonucleoprotein 1)
- NOS2 (nitric oxide synthase 2)
